Organism: Homo sapiens
Source: Gene Ontology annotations
Aspect: biological process
Evidence codes: IBA biological aspect of ancestor; IC inferred by curator; IDA direct assay; IEA electronic annotation; IEP expression pattern; IGI genetic interaction; IMP mutant phenotype; ISS sequence or structural similarity; NAS non-traceable author statement; TAS traceable author statement

Genes annotated directly (76):
- ABL1 (ABL proto-oncogene 1, non-receptor tyrosine kinase): involved in, IDA PMID:12893824; TAS PMID:24522549; IEA
- ABL2 (ABL proto-oncogene 2, non-receptor tyrosine kinase): involved in, IDA PMID:12893824; IEA
- AIF1 (allograft inflammatory factor 1): involved in, IDA (occurs in microglial cell) PMID:12887599
- ALDH3B1 (aldehyde dehydrogenase 3 family member B1): acts upstream of or within, IDA PMID:20699116
- ARNT (aryl hydrocarbon receptor nuclear translocator): involved in, IDA PMID:8089148
- ATF4 (activating transcription factor 4): involved in, IMP PMID:21113145; IMP PMID:23392669; ISS; IEA
- ATP13A2 (ATPase cation transporting 13A2): involved in, IMP PMID:26134396; TAS PMID:26392192; IEA
- BRF2 (BRF2 general transcription factor IIIB subunit): involved in, IMP PMID:26638071
- CHCHD2 (coiled-coil-helix-coiled-coil-helix domain containing 2): involved in, IGI with FB:FBgn0260747 PMID:28589937
- CIAPIN1 (cytokine induced apoptosis inhibitor 1): involved in, NAS PMID:27519415
- CUL1 (cullin 1): involved in, IDA PMID:39880951
- CUL3 (cullin 3): involved in, IDA PMID:15601839
- DHRS2 (dehydrogenase/reductase 2): involved in, IDA PMID:19443906
- ERMP1 (endoplasmic reticulum metallopeptidase 1): involved in, IMP PMID:27566589
- ETV5 (ETS variant transcription factor 5): involved in, IDA PMID:19443906
- FBXO31 (F-box protein 31): involved in, IDA PMID:39880951
- G6PD (glucose-6-phosphate dehydrogenase): involved in, IMP PMID:17516514
- GAS5 (growth arrest specific 5): involved in, IMP (occurs in macrophage) PMID:31545249; IMP (occurs in macrophage) PMID:33128668
- GPX1 (glutathione peroxidase 1): involved in, IDA PMID:12893824; NAS PMID:18853169; IBA
- GPX5 (glutathione peroxidase 5): involved in, TAS; ISS; IBA
- GPX7 (glutathione peroxidase 7): involved in, TAS; IBA
- GPX8 (glutathione peroxidase 8 (putative)): involved in, TAS; IBA
- HIF1A (hypoxia inducible factor 1 subunit alpha): involved in, IDA PMID:8089148; IDA PMID:8387214
- HSPA1A (heat shock protein family A (Hsp70) member 1A): involved in, TAS PMID:24252804; IEA
- HSPA1B (heat shock protein family A (Hsp70) member 1B): involved in, TAS PMID:24252804; IEA
- HTRA2 (HtrA serine peptidase 2): involved in, NAS PMID:24522549; IMP PMID:24709290; IEA
- KEAP1 (kelch like ECH associated protein 1): involved in, IDA PMID:15601839; IEA
- LONP1 (lon peptidase 1, mitochondrial): involved in, IC PMID:12198491; IDA PMID:17420247; IEA
- LRRK2 (leucine rich repeat kinase 2): involved in, IMP PMID:21362567; IMP PMID:21857923; IMP (occurs in dopaminergic neuron) PMID:22764206
- MAPK8 (mitogen-activated protein kinase 8): involved in, IDA PMID:27568560
- MGAT3 (beta-1,4-mannosyl-glycoprotein 4-beta-N-acetylglucosaminyltransferase): acts upstream of or within, ISS
- MIR135A1 (microRNA 135a-1): involved in, IGI with RNAcentral:URS0000CCE0E6_9606 (occurs in macrophage) PMID:31545249
- MT3 (metallothionein 3): involved in, IEP PMID:20039155
- NDOR1 (NADPH dependent diflavin oxidoreductase 1): involved in, NAS PMID:27519415
- NFE2L1 (NFE2 like bZIP transcription factor 1): involved in, ISS PMID:10601325; ISS PMID:11342101; ISS PMID:20385086
- NFE2L2 (NFE2 like bZIP transcription factor 2): involved in, NAS PMID:22013210; TAS PMID:22934019; IDA PMID:36075446; ISS; 2 more
- NQO1 (NAD(P)H quinone dehydrogenase 1): involved in, IDA PMID:15687255
- PAM (peptidylglycine alpha-amidating monooxygenase): involved in, IC PMID:39880951
- PARK7 (Parkinsonism associated deglycase): involved in, IDA PMID:15983381; IDA PMID:19703902; IDA PMID:20969476; IDA PMID:22683601; 2 more
- PARP1 (poly(ADP-ribose) polymerase 1): acts upstream of or within, IMP PMID:25378300
- PINK1 (PTEN induced kinase 1): involved in, IMP (occurs in dopaminergic neuron) PMID:22764206; TAS (has input PRKN) PMID:24522549; IEA
- PNPT1 (polyribonucleotide nucleotidyltransferase 1): involved in, IDA PMID:18501193
- PPARGC1A (PPARG coactivator 1 alpha): involved in, ISS
- PPIA (peptidylprolyl isomerase A): involved in, IDA PMID:16527992
- PRDX2 (peroxiredoxin 2): involved in, IDA PMID:20978343
- PRDX3 (peroxiredoxin 3): involved in, IDA PMID:21850687
- PRDX5 (peroxiredoxin 5): involved in, TAS; IEA; IBA
- PRKAA1 (protein kinase AMP-activated catalytic subunit alpha 1): involved in, ISS (positively regulates cytoplasmic stress granule assembly); IEA
- PRKAA2 (protein kinase AMP-activated catalytic subunit alpha 2): involved in, ISS (positively regulates cytoplasmic stress granule assembly); IEA
- PRKD1 (protein kinase D1): involved in, IDA PMID:12505989
- PRKN (parkin RBR E3 ubiquitin protein ligase): involved in, TAS PMID:24252804; IEA
- PRR5L (proline rich 5 like): involved in, IMP PMID:21964062
- PYCR1 (pyrroline-5-carboxylate reductase 1): involved in, IMP PMID:19648921; IEA
- PYCR2 (pyrroline-5-carboxylate reductase 2): involved in, IMP PMID:25865492; IEA
- PYROXD1 (pyridine nucleotide-disulphide oxidoreductase domain 1): involved in, IMP PMID:27745833
- RAD52 (RAD52 DNA repair protein): acts upstream of or within, IDA PMID:19506022 | involved in, IEA
- RBM11 (RNA binding motif protein 11): acts upstream of or within, IDA PMID:21984414
- RBX1 (ring-box 1): involved in, IDA PMID:15601839; IDA PMID:39880951
- SELENOS (selenoprotein S): involved in, IMP PMID:18675776
- SETX (senataxin): involved in, IDA PMID:17562789
- SLC11A2 (solute carrier family 11 member 2): involved in, IDA PMID:18082289
- SLC25A24 (solute carrier family 25 member 24): involved in, IMP PMID:29100093
- SLC4A11 (solute carrier family 4 member 11): involved in, IMP PMID:28642546
- SNCA (synuclein alpha): involved in, IDA PMID:23507046
- SOD2 (superoxide dismutase 2): involved in, IMP PMID:14980699
- STK24 (serine/threonine kinase 24): involved in, IDA PMID:22291017; IEA
- STK25 (serine/threonine kinase 25): involved in, IDA PMID:22291017; IEA
- STK26 (serine/threonine kinase 26): involved in, IDA PMID:22291017; IEA
- STX2 (syntaxin 2): involved in, IDA PMID:22226963
- STX4 (syntaxin 4): involved in, IDA PMID:22226963
- SUMO4 (small ubiquitin like modifier 4): involved in, IDA PMID:16236267; IDA PMID:18708028
- TBC1D24 (TBC1 domain family member 24): acts upstream of or within, IDA PMID:30335140
- TMEM161A (transmembrane protein 161A): involved in, IDA PMID:16551573
- VKORC1L1 (vitamin K epoxide reductase complex subunit 1L1): involved in, IMP PMID:21367861
- VRK2 (VRK serine/threonine kinase 2): involved in, IMP PMID:17709393
- XBP1 (X-box binding protein 1): involved in, IDA PMID:25190803

Genes annotated directly: involved in, TAS (5):
ABCC1 ALB CCS HM13 NUDT2

Genes annotated directly: involved in, ISS; IEA (6):
SESN2, ZC3H12A, SIRT2, FOXO3, EIF2S1, FOXO1

Genes annotated directly: involved in, IEA (9):
ATF2, CD36, EDNRA, ENDOG, KAT2B, PENK, SOD1, STAU1, STAU2

Genes annotated directly: involved in, IBA (8):
GPX4, GPX3, FANCC, GSR, MSRA, GPX2, GPX6, SRXN1

Shown not to apply (1):
- ZFAND1 (zinc finger AN1-type containing 1): involved in, IMP PMID:29804830

Complexes and other annotated entities (1):
- Anamorsin-NDOR1 complex: involved in, NAS PMID:27519415

Further genes annotated to more specific terms (108):
PEX10, AGAP3, PPEF2, SLC8A1, CYGB, PRKCD, CYP1B1, PEX13, RIPK3, PML, ATM, EDN1, CAT, MYB, LCN2, PEX12, MAPK7, BMAL1, OGG1, PCNA, WNT16, RIPK1, TET1, BTK, TXN,
PTPRK, CBX8, MAPK13, ERN1, MMP3, TP53, NET1, MAPT, ZNF580, TRPA1, PJVK, OSER1, TPM1, NPPA, MAP1LC3A, SRC, PPIF, CFL1, FER, AIFM1, PEX2, PPP5C, ATP7A, APOA4, BNIP3,
UCP1, GPR37, FXN, MAP2K4, FABP1, ERCC6L2, PEX5, MIRLET7B, MGST1, ADPRS, SOD3, MDM2, DAPK1, KLF4, MAP3K5, PDK2, PEX14, ANKZF1, TRPM2, AQP1, CDK1, TNFAIP3, CAMKK2, PDGFRA, ECT2,
SIRT1, FYN, HSP90AA1, IL18BP, MIR107, PLA2R1, NOS3, MB, MIR34A, RELA, PDGFD, AMBP, MIR103A1, SIRPA, KLF2, PRDX1, PXN, ROMO1, FOS, PLEKHA1, GPR37L1, HDAC6, MAPK9, IL18RAP, PDCD10,
IL6, RHOB, BECN1, RPS3, TOP2B, PKD2, SIN3A, CRYGD

GO term: cellular response to oxidative stress
Any process that results in a change in state or activity of a cell (in terms of movement, secretion, enzyme production, gene expression, etc.) as a result of oxidative stress, a state often resulting from exposure to high levels of reactive oxygen species, e.g. superoxide anions, hydrogen peroxide (H2O2), and hydroxyl radicals.
Identifier: GO:0034599
Parent terms: is a response to oxidative stress; is a cellular response to chemical stress
Child terms with annotated genes: cellular response to reactive oxygen species (116); regulation of translation in response to oxidative stress (1); cellular response to hydroperoxide (6); oxidative stress-induced premature senescence (4)
